Organism: Mus musculus
Source: Mouse Genome Informatics, Mammalian Phenotype annotations of single-gene genotypes

Genes whose perturbation gives this phenotype (11):
- Myo6 (myosin VI): Myo6<sv>/Myo6<sv> PMID:5980120
- Chd7 (chromodomain helicase DNA binding protein 7): Chd7<Gt(S20-7E1)Sor>/Chd7<+> PMID:17701983
- Kcne1 (potassium voltage-gated channel, Isk-related subfamily, member 1): Kcne1<tm1Sfh>/Kcne1<tm1Sfh> PMID:11223304
- Slitrk6 (SLIT and NTRK-like family, member 6): Slitrk6<tm1.1Jaru>/Slitrk6<tm1.1Jaru> PMID:19936227
- Ntrk2 (neurotrophic tyrosine kinase, receptor, type 2): Ntrk2<tm1Bbd>/Ntrk2<tm1Bbd> PMID:7588071
- Kcnq1 (potassium voltage-gated channel, subfamily Q, member 1): Kcnq1<tm1Kpfe>/Kcnq1<tm1Kpfe> PMID:11226272
- Zeb1 (zinc finger E-box binding homeobox 1): Zeb1<Tw>/Zeb1<+> PMID:13539273
- Espn (espin): Espn<je>/Espn<je>
- Pou4f3 (POU domain, class 4, transcription factor 3): Pou4f3<tm1Xia>/Pou4f3<tm1Xia> PMID:9256502
- Kcnj10 (potassium inwardly-rectifying channel, subfamily J, member 10): Kcnj10<tm1Lst>/Kcnj10<tm1Lst> PMID:12618319
- Dlx5 (distal-less homeobox 5): Dlx5<tm1Levi>/Dlx5<tm1Levi> PMID:10433909

Phenotype: abnormal crista ampullaris neuroepithelium morphology
any structural anomaly in the specialized sensory hair cells of the ampullary crest of the ampulla of each semicircular duct
Identifier: MP:0004409
Synonyms: abnormal ampullary crest neuroepithelium morphology; abnormal neuroepithelium of ampullary crest
Parent terms: is a abnormal crista ampullaris morphology
